Structure: diencephalon pia mater
Species: Mus musculus
Database: Alliance of Genome Resources curated wild-type expression
Identifier: EMAPA:17767
Parent terms: is a forebrain pia mater; part of diencephalon meninges
Aspect: anatomical structure

Genes expressed here (2):
- Nrg1 (neuregulin 1): (TS26, RNA in situ) PMID:9342050
- Vtn (vitronectin): (TS23, RNA in situ) PMID:7544171
